Organism: Homo sapiens
Source: DisGeNET, all sources
Class: Disease or Syndrome

Score 0.3 or more (3):
ZNHIT3, KIF1A, CCDC88A

Score below 0.1, mostly text-mined (4):
HESX1, SEPSECS, VPS53, RARS2

Disease: PEHO syndrome
UMLS: C1850055
